Organism: Caenorhabditis elegans
Source: Alliance of Genome Resources curated wild-type expression

Genes expressed here (68):
- nlp-69 (Neuropeptide-Like Protein): (Nematoda Life Stage, in situ reporter) PMID:22087002
- che-7 (Innexin): (Nematoda Life Stage, in situ reporter) PMID:19621339
- bicd-1 (Protein bicaudal D homolog): (Nematoda Life Stage, in situ reporter) PMID:21205795; (Nematoda Life Stage, in situ reporter) PMID:30291162
- ceh-82 (Homeobox domain-containing protein): (L4 larva Ce, in situ reporter) PMID:32814896
- ncr-1 (NPC intracellular cholesterol transporter 1 homolog 1): (Nematoda Life Stage, in situ reporter) PMID:15509773
- ceh-21 (Homeobox protein ceh-21): (L4 larva Ce, in situ reporter) PMID:32814896
- degt-1 (Acid-sensing ion channel 1): (Nematoda Life Stage, in situ reporter) PMID:20512132
- mec-10 (Degenerin mec-10): (Nematoda Life Stage, in situ reporter) PMID:7509039; (Nematoda Life Stage, in situ reporter) PMID:20512132
- ceh-41 (Homeobox domain-containing protein): (L4 larva Ce, in situ reporter) PMID:32814896
- hpo-30 (Clc-like protein): (Nematoda Life Stage, in situ reporter) PMID:23889932
- srx-113 (7TM GPCR serpentine receptor class x (Srx) domain-containing protein): (Nematoda Life Stage, in situ reporter) PMID:33378642; (Nematoda Life Stage, in situ reporter) PMID:29293491
- unc-47 (Vesicular GABA transporter): (Nematoda Life Stage, in situ reporter) PMID:27740909
- dma-1 (LRRCT domain-containing protein): (Nematoda Life Stage, in situ reporter) PMID:22138642; (Nematoda Life Stage, in situ reporter) PMID:30291162; 1 more
- unc-9 (Innexin;Innexin unc-9): (Nematoda Life Stage, in situ reporter) PMID:19621339
- des-2 (Acetylcholine receptor DES-2-like protein;Acetylcholine receptor subunit alpha-type des-2): (Nematoda Life Stage, in situ reporter) PMID:9860996
- che-3 (Cytoplasmic dynein 2 heavy chain 1): (Nematoda Life Stage, in situ reporter) PMID:10790327
- ceh-74 (Homeobox domain-containing protein): (L4 larva Ce, in situ reporter) PMID:32814896
- inx-7 (Innexin;Innexin-7): (Nematoda Life Stage, in situ reporter) PMID:19621339
- ceh-48 (One cut domain family member): (L4 larva Ce, in situ reporter) PMID:32814896
- let-60 (Ras protein let-60): (Nematoda Life Stage, in situ reporter) PMID:9533963
- mec-3 (Mechanosensory protein 3): (Nematoda Life Stage, in situ reporter) PMID:33378642; (Nematoda Life Stage, in situ reporter) PMID:2576011; 1 more
- unc-86 (Transcription factor unc-86): (L4 larva Ce, expression assay) PMID:32814896; (Nematoda Life Stage, immunohistochemistry) PMID:2257628; 1 more
- ceh-20 (Homeobox protein ceh-20): (L4 larva Ce, expression assay) PMID:32814896
- unc-62 (Homeobox protein unc-62): (L4 larva Ce, in situ reporter) PMID:32814896; (Nematoda Life Stage, in situ reporter) PMID:26547238
- eat-4 (Major facilitator superfamily (MFS) profile domain-containing protein;putative vesicular glutamate transporter eat-4): (Nematoda Life Stage, in situ reporter) PMID:9870947; (Nematoda Life Stage, in situ reporter) PMID:24243022; 1 more
- zfh-2 (Zinc Finger and Homeobox;Zinc finger homeobox protein 4;Zinc finger protein): (L4 larva Ce, expression assay) PMID:32814896
- mec-19 (uncharacterized protein): (Nematoda Life Stage, in situ reporter) PMID:22087002
- flp-21 (GLGPRPLRF-amide): (Nematoda Life Stage, in situ reporter) PMID:15236235; (Nematoda Life Stage, in situ reporter) PMID:28143932
- srh-130 (Serpentine Receptor, class H): (Nematoda Life Stage, in situ reporter) PMID:29293491
- ceh-100 (Homeobox domain-containing protein): (L4 larva Ce, expression assay) PMID:32814896
- ceh-58 (Homeobox domain-containing protein): (L4 larva Ce, expression assay) PMID:32814896
- pezo-1 (Piezo-type mechanosensitive ion channel component 1): (Nematoda Life Stage, in situ reporter) PMID:35100363
- nssp-76 (Activin_recp domain-containing protein): (Nematoda Life Stage, in situ reporter) PMID:12124626
- asic-1 (Degenerin-like protein asic-1): (Nematoda Life Stage, in situ reporter) PMID:24843133; (Nematoda Life Stage, in situ reporter) PMID:36200489
- flp-4 (FMRF-Like Peptide): (Nematoda Life Stage, in situ reporter) PMID:15236235; (Nematoda Life Stage, in situ reporter) PMID:30291162
- sto-5 (Band 7 domain-containing protein): (Nematoda Life Stage, in situ reporter) PMID:30291162
- dsc-1 (Homeobox protein dsc-1): (Nematoda Life Stage, in situ reporter) PMID:16236771
- gab-1 (Gamma-aminobutyric acid receptor subunit beta): (Nematoda Life Stage, in situ reporter) PMID:27740909
- osm-9 (Ion transport domain-containing protein): (Nematoda Life Stage, in situ reporter) PMID:9334401
- ceh-88 (Homeobox domain-containing protein): (L4 larva Ce, in situ reporter) PMID:32814896
- ceh-39 (Homeobox protein ceh-39): (L4 larva Ce, in situ reporter) PMID:32814896
- egl-46 (Transcription factor egl-46): (Nematoda Life Stage, in situ reporter) PMID:25395666; (Nematoda Life Stage, in situ reporter) PMID:11274062; 2 more
- unc-8 (Degenerin unc-8): (Nematoda Life Stage, in situ reporter) PMID:9010209
- egl-43 (Zinc finger protein egl-43): (Nematoda Life Stage, immunohistochemistry) PMID:10049362
- ceh-44 (Homeobox protein cut-like ceh-44): (L4 larva Ce, expression assay) PMID:32814896
- osg-1 (Rho guanine nucleotide exchange factor osg-1): (Nematoda Life Stage, in situ reporter) PMID:25527286
- hmbx-1 (Homeobox-containing protein 1): (L4 larva Ce, in situ reporter) PMID:32814896
- lgc-53 (Neur_chan_memb domain-containing protein): (Nematoda Life Stage, in situ reporter) PMID:27984591
- ceh-30 (Homeobox protein ceh-30): (L4 larva Ce, in situ reporter) PMID:32814896
- npr-12 (G-protein coupled receptors family 1 profile domain-containing protein): (Nematoda Life Stage, in situ reporter) PMID:29301098
- ceh-89 (Homeodomain-only protein): (L4 larva Ce, expression assay) PMID:32814896
- che-2 (WD_REPEATS_REGION domain-containing protein): (Nematoda Life Stage, in situ reporter) PMID:10518500
- glr-8 (Ionotropic glutamate receptor L-glutamate and glycine-binding domain-containing protein): (Nematoda Life Stage, in situ reporter) PMID:33378642
- oig-8 (Ig-like domain-containing protein): (Nematoda Life Stage, in situ reporter) PMID:28578929
- dop-6 (G-protein coupled receptors family 1 profile domain-containing protein): (Nematoda Life Stage, in situ reporter) PMID:33378642
- tbb-4 (Tubulin beta-4 chain): (Nematoda Life Stage, in situ reporter) PMID:20421600
- ocr-2 (Ion transport domain-containing protein): (Nematoda Life Stage, in situ reporter) PMID:33378642
- glr-4 (GLutamate Receptor family (AMPA)): (Nematoda Life Stage, in situ reporter) PMID:33378642; (Nematoda Life Stage, in situ reporter) PMID:11222641
- lin-41 (Protein lin-41): (Nematoda Life Stage, expression assay) PMID:35622497
- pdfr-1 (Calcitonin receptor-like protein 1): (Nematoda Life Stage, in situ reporter) PMID:18390545
- cam-1 (Tyrosine-protein kinase receptor cam-1): (Nematoda Life Stage, in situ reporter) PMID:10556063
- ceh-38 (Homeobox protein ceh-38;One cut domain family member): (L4 larva Ce, in situ reporter) PMID:32814896
- nlp-18 (Neuropeptide-Like Protein): (Nematoda Life Stage, in situ reporter) PMID:35139370
- npr-2 (G-protein coupled receptors family 1 profile domain-containing protein): (Nematoda Life Stage, in situ reporter) PMID:25527285
- mec-7 (Tubulin beta-1 chain): (Nematoda Life Stage, immunohistochemistry) PMID:8187641; (Nematoda Life Stage, immunohistochemistry) PMID:7983175
- egl-44 (TEA domain-containing protein;Transcription enhancer factor-like protein egl-44): (Nematoda Life Stage, in situ reporter) PMID:30291162; (Nematoda Life Stage, in situ reporter) PMID:11274062
- ceh-18 (Homeobox protein ceh-18;POU domain protein): (L4 larva Ce, in situ reporter) PMID:32814896
- lgc-37 (Ligand-Gated ion Channel): (Nematoda Life Stage, in situ reporter) PMID:27740909

Structure: FLPL
Neuron, ciliated ending in head, no supporting cells, associated with ILso
Identifier: WBbt:0004798
Parent terms: is a head neuron; is a FLP
